Organism: Homo sapiens
Source: Enrichr library Jensen TISSUES
Set type: genes or proteins expressed in a tissue or cell type
Resource: http://tissues.jensenlab.org/

Genes (31):
- PPIL2 (peptidylprolyl isomerase like 2)
- IFT27 (intraflagellar transport 27)
- CCT7 (chaperonin containing TCP1 subunit 7)
- EEF1E1 (eukaryotic translation elongation factor 1 epsilon 1)
- DNAJC27 (DnaJ heat shock protein family (Hsp40) member C27)
- ZNF106 (zinc finger protein 106)
- CDK10 (cyclin dependent kinase 10)
- SUPT3H (SPT3 homolog, SAGA and STAGA complex component)
- UBOX5 (U-box domain containing 5)
- NAV2 (neuron navigator 2)
- RNU4ATAC (RNA, U4atac small nuclear)
- 18S
- UBE2V1 (ubiquitin conjugating enzyme E2 V1)
- WDSUB1 (WD repeat, sterile alpha motif and U-box domain containing 1)
- KIAA0319 (KIAA0319)
- ARID2 (AT-rich interaction domain 2)
- TBCEL (tubulin folding cofactor E like)
- AIMP2 (aminoacyl tRNA synthetase complex interacting multifunctional protein 2)
- RPS9 (ribosomal protein S9)
- OAS3 (2'-5'-oligoadenylate synthetase 3)
- CLTRN (collectrin, amino acid transport regulator)
- CAPN7 (calpain 7)
- NUP54 (nucleoporin 54)
- ADGB (androglobin)
- UBE4A (ubiquitination factor E4A)
- AEBP2 (AE binding protein 2)
- RBM19 (RNA binding motif protein 19)
- NME8 (NME/NM23 family member 8)
- CTSO (cathepsin O)
- RNU6ATAC (RNA, U6atac small nuclear)
- RPL21 (ribosomal protein L21)

Gene set: Choanomastigote
